Organism: Sus scrofa
Source: Gene Ontology annotations
Aspect: biological process
Evidence codes: IEA electronic annotation

Genes annotated directly (1):
- SH2B3 (SH2B adaptor protein 3): involved in, IEA

Further genes annotated to more specific terms (29):
P04246 P02009 SMIM1 MPIG6B ABCB10 ZBTB7A LOC110259958 PLEK2 P2RX5 HBQ1 GATA1 NRROS HBZ HBM HBB LYAR HBA PIP4K2A TENT4B MED1 A0A287BS91 DMTN THPO KIT HBE1
GP1BB F1RII5 APP NEMP1

GO term: myeloid cell development
The process whose specific outcome is the progression of a myeloid cell over time, from its formation to the mature structure.
Identifier: GO:0061515
Parent terms: is a hemopoiesis; part of myeloid cell differentiation
Child terms with annotated genes: microglia development (2); megakaryocyte development (7); osteoclast development (1); erythrocyte development (22)
